Gene set: JHH6 LIVER
Species: Homo sapiens
Database: Enrichr library Cancer Cell Line Encyclopedia
Set type: genes highly expressed in a cancer cell line relative to other lines
Resource: https://portals.broadinstitute.org/ccle/home

Genes (86):
ROS1 LOC100506553 FLJ41484 LOC254099 IL36B PAPPA2 LOC100505983 LOC283143 ADSS2 NR0B1 SCT MATN1 TREML3P GCLM SLC1A7 CACNA2D3 ADAMTSL3 NCF2 UBR3 LINC00312 LOC100505978 COL7A1 LOC100507332 LOC100507039 LOC100506790
IGDCC4 PARG NPAS2 BHMT2 SEMG2 RICTOR GLIS1 SPINK1 FAM170A ZBTB41 LOC283050 BTG4 DDX10 MOV10L1 CDK5RAP2 RMDN2 CSNK1A1P1 SLC22A3 TMEM255B LOC100505562 TAC4 C5orf46 PRAC2 BHMT GPR37L1
VCAM1 LINC00862 RASIP1 TTC23L LOC100507630 GOT1L1 RTL3 GREM1 SGCA TLK1 CDKN2B-AS1 LOC100505659 B3GAT1-DT ERCC6 PAPLN DKFZP434J0226 LOC644135 CARD18 TRIML2 PRAC1 DCAF17 MYADML2 LDHC TRIM55 NXF5
IGFN1 LOC100506999 CYLC1 DSPP TSLP TMEM156 ENPP7 SNORD8 LILRA4 PPARA LOC100506874
